Parkinson's disease 25
Drosophila melanogaster, Alliance of Genome Resources disease annotations

An early-onset Parkinson's disease characterized by mild to moderately impaired intellectual development that has material basis in homozygous or compound heterozygous mutation in the PTPA gene on chromosome 9q34.11.

Identifier: DOID:0070486
Synonyms: autosomal recessive early-onset Parkinson disease 25 with impaired intellectual development; PARK25
Parent terms: is a autosomal recessive disease; is a early-onset Parkinson's disease; is a intellectual disability
Evidence codes: IEA electronic annotation

Associated genes (3):
- CG8509 (uncharacterized protein): implicated via orthology, IEA based on PTPA (Hsa)
- CG2104 (uncharacterized protein): implicated via orthology, IEA based on PTPA (Hsa)
- Ptpa (Phosphotyrosyl phosphatase activator): implicated, CEC (P{GD10925}unspecified) PMID:36073231 | implicated via orthology, IEA based on PTPA (Hsa)
